Organism: Bos taurus
Source: Gene Ontology annotations
Aspect: biological process
Evidence codes: IDA direct assay; IEA electronic annotation

Genes annotated directly (4):
- CYP1A2 (cytochrome P450 family 1 subfamily A member 2): involved in, IEA
- GLYAT (glycine-N-acyltransferase): involved in, IDA PMID:457678
- MCAT (malonyl-CoA-acyl carrier protein transacylase): involved in, IEA
- OXSM (3-oxoacyl-ACP synthase, mitochondrial): involved in, IEA

Further genes annotated to more specific terms (289):
20ALPHA-HSD, A0A3Q1LS03, A0A3Q1LY19, A0A3Q1M4R3, A0A3Q1NDB1, A0ABI0NQ98, AACS, ABCB11, ABCD1, ABCD2, ABCD3, ABCD4, ABHD1, ABHD2, ABHD3, ACAA2, ACACA, ACACB, ACAD10, ACAD9, ACADL, ACADM, ACADS, ACADSB, ACADVL,
ACAT1, ACBD4, ACBD5, ACBD7, ACLY, ACOT12, ACOT8, ACOT9, ACOX1, ACOX2, ACOX3, ACOXL, ACSBG1, ACSBG2, ACSF2, ACSF3, ACSL1, ACSL3, ACSL4, ACSL5, ACSL6, ACSM1, ACSM3, ACSM4, ADH1C,
ADH5, ADH7, ADIPOQ, ADPGK, AGXT2, AIG1, AKR1A1, AKR1B1, AKR1C3, AKR1C4, AKR1D1, ALDH1A1, ALDH1A2, ALDH1A3, ALDH8A1, ALDOA, ALDOB, ALDOC, ALKBH7, ALOX12, ALOX12B, ALOX12E, ALOX15, ALOX15B, ALOX5,
ALOXE3, AMACR, AOAH, ASAH1, ASPA, BPGM, BTD, C1QTNF9, CBR4, CD74, CPT1A, CPT1B, CPT1C, CPT2, CRAT, CROT, CRYL1, CYP1A1, CYP1B1, CYP26A1, CYP26B1, CYP26C1, CYP27A1, CYP2B39, CYP2B6,
CYP2C23, CYP2C281, CYP2C282, CYP2C85, CYP2C87, CYP2C88, CYP2D6, CYP2E1, CYP2F1, CYP2U1, CYP2W1, CYP39A1, CYP4B1, CYP4V2, CYP7A1, CYP7B1, CYP8B1, DAGLA, DAGLB, DBI, DBIL5, DECR1, DECR2, DHRS3, DHRS9,
DLAT, DLD, E1B8U6, E1B959, E1BBK7, ECH1, ECHDC1, ECHDC2, ECHS1, ECI1, EHHADH, ELOVL2, ELOVL3, ELOVL4, ELOVL5, ELOVL6, ELOVL7, ENO1, ENO2, ENO3, ENO4, EPHX1, ETFA, ETFB, FAAH,
FABP4, FADS2, FADS2B, FADS3, FADS6, FAH, FASN, GAMT, GAPDH, GAPDHS, GATM, GBA2, GCDH, GCG, GCK, GLYATL2, GPI, GPX1, GPX4, GSTA1, HACD1, HACD2, HACD3, HACD4, HACL1,
HACL2, HADH, HADHA, HADHB, HAO2, HK1, HK2, HK3, HKDC1, HOGA1, HPGD, HPGDS, HSD17B10, HSD17B12, HSD17B4, HSD17B8, LDHA, LDHAL6B, LDHB, LDHC, LDHD, LIAS, LIPC, LIPG, LOC100297709,
LOC112447087, LOC132342107, LOC281806, LOC327709, LOC506594, LOC508916, LOC511425, LOC512541, LOC615277, LOC783879, LPIN3, LPL, LTC4S, ME3, MECR, MGAT4A, MGST3, MLYCD, MTHFD1L, MTHFD2, MTLN, NAAA, NDUFAB1, OLAH, PANK2,
PARK7, PCCB, PDHA1, PDHA2, PDHB, PDHX, PEDS1, PFKFB2, PFKL, PFKM, PFKP, PGAM1, PGAM2, PGK1, PGK2, PHYH, PKLR, PKM, PLA2G1B, PLA2G2F, PLA2G4A, PLP1, PM20D1, PNLIP, PNLIPRP2,
PNLIPRP3, PNPLA3, PPARD, PRXL2B, PTGDS, PTGES, PTGES2, PTGES3, PTGIS, PTGR1, PTGR2, PTGS1, PTGS2, RBP1, SCD, SCD5, SCP2, SDS, SGPL1, SHMT2, SLC16A3, SLC27A1, SLC27A2, SLC27A3, SLC27A4,
SLC27A5, SLC27A6, SLC5A6, SRR, TBXAS1, TECR, TECRL, THEM4, TMEM135, TNFRSF1A, TPI1, UCP2, VNN1, VNN2

GO term: monocarboxylic acid metabolic process
The chemical reactions and pathways involving monocarboxylic acids, any organic acid containing one carboxyl (COOH) group or anion (COO-).
Identifier: GO:0032787
Synonyms: monocarboxylate metabolic process; monocarboxylic acid metabolism
Parent terms: is a carboxylic acid metabolic process
Child terms with annotated genes: acetate metabolic process (1); lactate metabolic process (9); pyruvate metabolic process (47); creatine metabolic process (2); fatty acid metabolic process (204); biotin metabolic process (2); bile acid metabolic process (14); glycolate metabolic process (1); pantothenate metabolic process (3); formate metabolic process (3); glucuronate metabolic process (2); retinoic acid metabolic process (13); glyoxylate metabolic process (3); monocarboxylic acid catabolic process (76); monocarboxylic acid biosynthetic process (100)
